microRNA set: protein phosphatase inhibitor activity (GO:0004864)
Species: Mus musculus
Database: miEAA, GO Annotations indirect mature

microRNAs (20):
- mmu-miR-7b-5p
- mmu-miR-143-3p
- mmu-miR-149-5p
- mmu-miR-3085-3p
- mmu-let-7b-5p
- mmu-miR-694
- mmu-miR-340-5p
- mmu-miR-30e-5p
- mmu-miR-124-3p
- mmu-miR-24-3p
- mmu-miR-3064-5p
- mmu-miR-706
- mmu-miR-329-3p
- mmu-miR-374b-5p
- mmu-miR-26a-5p
- mmu-miR-34a-5p
- mmu-miR-5113
- mmu-miR-362-3p
- mmu-miR-425-5p
- mmu-miR-377-3p
